Disease: familial restrictive cardiomyopathy 1
Species: Caenorhabditis elegans
Database: Alliance of Genome Resources disease annotations
Description: A restrictive cardiomyopathy that has material basis in heterozygous mutation in the TNNI3 gene on chromosome 19q13.42.
Identifier: DOID:0111425
Synonyms: RCM1; restrictive cardiomyopathy 1
Parent terms: is a restrictive cardiomyopathy
Evidence codes: IEA electronic annotation

Associated genes (4):
- tni-1 (Troponin I 1): implicated via orthology, IEA based on TNNI3 (Hsa)
- unc-27 (Troponin I 2): implicated via orthology, IEA based on TNNI3 (Hsa)
- tni-3 (Troponin I 3): implicated via orthology, IEA based on TNNI3 (Hsa)
- tni-4 (Troponin I 4): implicated via orthology, IEA based on TNNI3 (Hsa)
